# Maffucci syndrome

Organism: Homo sapiens
Source: Enrichr library Rare Diseases AutoRIF ARCHS4 Predictions
Set type: genes associated with a disease
Resource: https://amp.pharm.mssm.edu/geneshot/

Genes (200):
FSCN1, SNRNP200, NFE2L1, HNRNPL, SFPQ, STRN4, DSG2, CYFIP1, NCOR2, CANX, INPPL1, SREBF2, SLC4A2, DDB1, NUP205, SRCAP, UBTF, PTBP1, TAF15, FLII, IPO7, UBR4, BAG6, LAMC1, VCP,
KPNB1, CARM1, INTS1, LRRC59, SPTBN1, BLTP2, FLNB, TRRAP, SLC7A1, UBP1, YBX1, GTF2I, DIDO1, ZDHHC5, MAPKAP1, KTN1, SEC61A1, SCAF1, NOP9, CKAP5, ZFP91, ERF, DVL3, DAG1, APH1A,
HNRNPU, PLXNB2, GTF3C1, PRPF8, INCENP, SLC12A4, EIF3A, PRKDC, PLCG1, MYBBP1A, SEC16A, HDGF, STRN, LARP1, CLUH, KDM3B, CCAR2, BCAR1, IPO5, HMGXB3, ACTN4, HCFC1, PLCB3, AHCY, PHRF1,
ARHGAP35, HDLBP, TM9SF3, FUBP3, NUP153, CAPRIN1, TMEM63B, UGGT1, ILF3, ARFGEF2, FAM120A, EIF4G1, ACIN1, HUWE1, LRPPRC, ABCC1, RRBP1, TAOK2, EEF2, ATP2A2, YAP1, ACACA, CTNND1, KDM5C, CALR,
PRRC2B, ZNF664, DLST, TJP2, SSRP1, HNRNPUL1, UPF1, EIF3B, GANAB, SRRM2, ABL1, ICMT, PTPN11, USP5, CNOT1, MYO1C, DYNC1H1, WWC2, NSD1, XPO1, MPRIP, PANK3, HTT, AFF4, MTOR,
CTNNA1, CDC42BPB, KHSRP, MOGS, HYOU1, ARHGEF11, SHC1, SLC39A7, HIRA, EIF4B, MGAT4B, CNOT12, MYH9, PKM, OSBP, TEAD1, SCRIB, TJP1, SZRD1, TRAF7, NELFB, ATXN2L, U2AF2, ANKRD52, UBE3C,
SP1, NOMO1, PCNX3, EPHB4, SMARCD1, HEATR1, POM121, MCM3AP, ICE1, WNK1, AKT1, GALNT2, PSMD3, GCN1, GATAD2A, RCC2, ETF1, AP3D1, PRRC2A, NUMA1, SBF1, FAM168B, DDX42, LMNB1, TCF20,
MLEC, NDST1, NACC1, SUPT6H, SNX33, SENP3, LMNB2, POLR2A, PRPF19, GPR107, PIP5K1A, SMG5, SEPTIN9, KIF1C, ZC3H7B, RALGAPB, FBXL19, LRP5, CHD4, TRIM28, SERBP1, TRIP12, CAD, VARS1, RAD23B
